5'-tyrosyl-DNA phosphodiesterase activity
Canis lupus familiaris, Gene Ontology annotations

Catalysis of the hydrolysis of 5'-phosphotyrosyl groups formed as covalent intermediates (in DNA backbone breakage) between DNA topoisomerase II and DNA.

Identifier: GO:0070260
Parent terms: is a tyrosyl-DNA phosphodiesterase activity
Aspect: molecular function
Evidence codes: IBA biological aspect of ancestor; IEA electronic annotation

Genes annotated directly (1):
- TDP2 (tyrosyl-DNA phosphodiesterase 2): enables, IBA; IEA
